Gene set: Charcot-Marie-Tooth disease
Species: Homo sapiens
Database: Harmonizome dataset GAD Gene-Disease Associations
Association: gene-disease associations curated from genetic association studies
Measurement: genetic association by data aggregation from genome-wide association and other genetic association studies

Genes (15):
PRPH, MFN2, NDRG1, PMP22, EGR2, LMNA, HSPB1, KIF1B, MPZ, GARS1, GDAP1, GJB1, MTMR2, PRX, LMAN1
